Organism: Homo sapiens
Source: Harmonizome dataset GO Molecular Function Annotations 2023
Set type: molecular function
Association: gene-molecular function associations from curated gene annotations
Measurement: association by literature curation

Genes (24):
- CCNK (cyclin K)
- CDK1 (cyclin dependent kinase 1)
- CDK10 (cyclin dependent kinase 10)
- CDK11A (cyclin dependent kinase 11A)
- CDK11B (cyclin dependent kinase 11B)
- CDK12 (cyclin dependent kinase 12)
- CDK13 (cyclin dependent kinase 13)
- CDK14 (cyclin dependent kinase 14)
- CDK15 (cyclin dependent kinase 15)
- CDK19 (cyclin dependent kinase 19)
- CDK2 (cyclin dependent kinase 2)
- CDK20 (cyclin dependent kinase 20)
- CDK3 (cyclin dependent kinase 3)
- CDK4 (cyclin dependent kinase 4)
- CDK5 (cyclin dependent kinase 5)
- CDK6 (cyclin dependent kinase 6)
- CDK7 (cyclin dependent kinase 7)
- CDK8 (cyclin dependent kinase 8)
- CDK9 (cyclin dependent kinase 9)
- CDKL1 (cyclin dependent kinase like 1)
- CDKL2 (cyclin dependent kinase like 2)
- CDKL3 (cyclin dependent kinase like 3)
- CDKL4 (cyclin dependent kinase like 4)
- PRP4K (pre-mRNA processing factor kinase PRP4K)

Gene list: cyclin-dependent protein kinase activity
Catalysis of the phosphorylation of an amino acid residue in a protein, usually according to the reaction: a protein + ATP = a phosphoprotein + ADP. This reaction requires the binding of a regulatory cyclin subunit and full activity requires stimulatory phosphorylation by a CDK-activating kinase (CAK). (Gene Ontology, GO_0097472)
Link: http://amigo.geneontology.org/amigo/term/GO:0097472
